Organism: Schizosaccharomyces pombe
Source: PomBase single-locus phenotype annotations

Genes whose perturbation gives this phenotype (1):
- coq12 (NADH-dependent flavin oxidoreductase): coq12delta (deletion, cell growth assay) PMID:37156397

Phenotype: growth auxotrophic for para-hydroxy benzoic acid
Auxotrophy in which a cell is unable to synthesize para-hydroxy benzoic acid and therefore requires para-hydroxy benzoic acid in the medium for vegetative cell growth.
Identifier: FYPO:0008092
Parent terms: is a auxotrophy
